Transcription factor: AHCTF1 (AT-hook containing transcription factor 1)
Species: Homo sapiens
Database: ChEA3 tissue library, cervix
Content: genes co-expressed with the factor in samples of this tissue

Co-expressed genes (300):
ATR, NAA25, MGA, SPIN3, RIF1, ATAD1, SPICE1, FANCB, HEATR1, MARCHF6, BTAF1, DCAF13P3, ANAPC1, CPLANE1, BIRC6, POLQ, MDN1, VPS13A, IQCB1, REV1, CCDC14, TAS2R19, SCML2, SLC25A36, ICE1,
SHTN1, RP11-1070B7.3, TAS2R31, USP9X, TAS2R15P, NF1, GEN1, SACS, PCNX1, USP24, WDR33, WDR35, POLA1, TAF4B, KNTC1, ASPM, ZDBF2, TRPM7, PRTG, UTP20, NFXL1, TARBP1, HERC2P9, CEP295, SREK1,
KIAA0753, TOPBP1, ZNF195, EIF4A2, MCM8, NUP98, TAS2R50, ALG10B, FAN1, CREBZF, TTC19, TAF1D, AC005042.2, ANAPC5, PRKDC, TAS2R14, SRSF10, UBR3, PIK3C2A, ZDHHC17, SMCHD1, MRE11, EIF3FP1, AKAP10, USP34,
CEP192, HECTD2, SMG1P3, ECPAS, ALMS1, SMG1P2, TAS2R30, TNPO1P1, VPS13C, SCAF11, BRCA1, HMGB3P14, TUT4, DMTF1, PRMT3, SLC4A7, MLH3, SETD6, DNA2, DMD, WDR11, FBXL4, RP11-107K17.2, RP11-56B16.1, CHD6,
SCML1, ZBTB37, NOL8, RALGAPA1, IQGAP1, NUP107, RRAGB, IREB2, AC011330.5, UGGT2, USH2A, DNAJC10, FANCI, FANCM, PHF14, RP11-445J14.1, RANBP2, TAS2R18P, KLHL15, RYKP1, MON2, DNM1L, SLC38A1, RBM22P4, GAPVD1,
NUDT13, UBR1, XPO5, EEF1A1P3, RP11-39E3.5, SHPRH, CH17-258A22.4, RP11-578F21.1, DDX31, CLDN20, ATM, LRPPRC, ERCC6, GPR135, KIF21A, KCTD9P1, PHF3, WAPL, PTPN4, RMP64, FAM156A, PPM1L, SMG1P5, RP11-30L15.4, PARP6,
RANBP17, AL356585.1, AL356585.2, CLASP2, HELLS, DHX15, SETX, LARP4, TFRC, INTS4, PRPF39, OTULIN, ANKRD36, SPG11, RP11-75A9.3, PTCD3, INVS, KRT8P39, EXOSC2, TBC1D31, TUBGCP5, SMG1, RP11-737O24.3, RP11-603K19.1, AC092881.1,
CCNT2, NHLRC2, BRCA2, RP11-475E11.2, SEMA6D, NR2C2, CEP350, VN2R10P, MPHOSPH9, RP11-556O9.4, CSPP1, RP11-674I16.2, CNTNAP4, RP11-173G21.1, OTUD3, TATDN2P2, WDR75, ZNF695, MATR3, RP11-123N4.4, TTC14, TMEM161B, RP11-241J12.3, RGPD8, RAB3GAP2,
RP11-343C2.10, MTHFD1P1, SNX25, SMG1P4, RCOR3, RP11-508N12.3, UBR2, ATAD2, ETNK1, RNF138P1, DENND5B, EWSR1, TAS2R20, VWDE, IDE, EFCAB13, ARID2, GDAP2, CCAR1, CRYZP1, WEE1, SNX18P1Y, FAM76B, LSG1, RIMKLB,
RP11-491H9.3, FNBP4, PLEKHA1, SLC11A2, XPO1, CCT6A2P, AC026348.1, WDR27, CD46, XPO4, ZNF507, AC064850.4, RBM39, NUP160, MSH3, OGA, NOC3L, RP11-420K10.1, PMS1, SPIN2A, RP11-506H20.2, BRWD1, RP11-5N19.3, CCNB1IP1P1, DDX17,
SCAND3P1, CTPS1, PRR14L, KIF23, CPSF6, SFMBT1, SCO1, MPP3, TAF2, U2SURP, PPHLN1, NUP155, EIF5P2, RPSAP13, ZYG11A, C2CD5, CENPP, HERC2P3, TAS2R3, POGLUT2P1, HMGB3P21, SRD5A1, GTF2H2C_2, DDX18P1, EDRF1,
OR13K1P, SNX18P25, NIPA1, POTEI, POLR1B, AC018463.4, OR7E162P, YY1P1, SDHAP3, CCNJP2, KNL1, GNL3L, MYO19, TAS2R46, RP11-680L20.1, UBE3A, PDCD11, MACF1, CTC-455F18.3, EZH1, GOLGA8B, HECTD1, SF3B3, ANKRD36C, HSPA8P19
